# WASHC4

Organism: Homo sapiens
Source: miEAA, miRTarBase mature

microRNAs (2):
- hsa-miR-26b-5p
- hsa-miR-335-5p
